CHiP POU5F1-16518401
Mus musculus, Enrichr library ESCAPE

Study: PMID:16518401
Set type: gene sets from embryonic stem cell studies: binding targets, perturbation responses, interactions and screen hits
Resource: http://www.maayanlab.net/ESCAPE/

Genes (1538):
AK039826, Ranbp1, Samtor, Abhd17b, Itih3, Vegfb, Tcl1b5, Smarcb1, Yju2, H2-Q10, Rspo3, E330013P04Rik, Foxc1, AK050776, AK052952, Ccdc86, AK007475, AK085500, Wwox, Psrc1, Mon1b, Sec24a, Ets2, Rit2, Sat1,
AK047401, CN675669_EST, Tmem176b, BY720273_EST, Itga7, Clasp1, Adam19, Adamts2, Spock2, AK054538, Ikbke, Nmur2, Chl1, Maf1, Mid1, AK078519, BC049649, Spry2, BY719998_EST, Rack1, Chrdl2, Glo1, Stra6l, Wfikkn2, Mgat4e,
Ephb4, Frmd4b, Zdhhc6, 1700021P04Rik, Cpt1a, Arl4c, Ctif, Ppfia2, BB849809_EST, Tox4, Aif1, Armc9, Oser1, Tcea3, Mrpl42, AK044227, AB045138, Herc4, Crtc2, Dph7, BE985149_EST, BC010250, Ttc14, Dscam, BC022623,
BY729287_EST, Upp1, Rif1, Insl6, Drc4, Wdfy3, Plcb3, Lrriq4, Slc26a5, Elapor1, CEP2, Dync1h1, AK196871, Aebp2, Dnmt3l, Erbb2, Pcsk6, Fcgr3, AK044583, Mterf3, BC068141, Tnk2, Apom, Stx11, Csnk2b, Tmem176a,
Rybp, Emc9, Runx1t1, Afg3l1, Tex11, Asic2, Rnf135, AK052736, Ern1, TCTEX1, CF164191_EST, Atf6, Ubxn8, AA880581_EST, AK003177, Cct8l1, Slc2a3, Tcl1, Padi1, Esyt1, Ppp2cb, Prss40, Ppia, BC037708, Fgd2,
T2, AK035705, Cep89, AK005385, Tars2, Zmiz1, Mrpl24, Wwp2, Lta, Cd63, Cdc37l1, Unk, Mpdu1, Reep1, Fblim1, Slc25a36, BY725911_EST, Tal2, Rapgef1, BC014795, Tssk5, Polr2e, Acad11, Adap2, Adipor2,
Rbm4, 1700001O22Rik, Spag6, Grin2c, Il1rap, Fbxo9, Zfp871, BC026657, Pik3cd, Fam209, Nrxn1, Grik3, Hhex, Nfkb1, Fat1, Gid8, Pik3ip1, Pakap, Tdrp, Gpa33, Cpxm2, Cbx1, CF198268_EST, Grm4, Dppa5a,
Itpr1, Magi1, Cdk5rap1, Gadd45g, G6pc3, AV054662, Ccs, CYHR1, AK012553, Stard13, Uck2, Zfp566, Gdf5, BC067209, Tle3, AK030184, Psmd2, Thpo, Spry4, C130073F10Rik, Auts2, Rfx4, Lhx5, Mapk15, Fam120b,
Zfp36l1, Ly6c1, Zfp707, Cers6, BC065100, D11BWG0280E, Tgfa, Nanog, Gnai2, Myo10, AK019465, Dnmt3a, Lyzl1, AF001293, Srrt, Kifc2, 4932422M17Rik, AK045934, BC003277, Lzic, Agps, Olfm3, Plxna4, Prkci, Mtmr2,
Cldn3, Zfp623, Galr2, Gpx4, Prxl2a, Cxxc1, Ntm, Msrb2, Miox, Epha4, Cela3b, Taf3, Spib, Asb18, Skp1, Ing2, Tubgcp2, Hapln2, AA066037_EST, Cxcr3, Sec61g, BY723902_EST, Anks1, Or7g20, BC008103,
CB182672_EST, Mvb12a, Trip12, Stx1b, Mast1, Naa40, BC023187, X99384, Slc25a37, 4933434M16Rik, Zdhhc8, Tiam1, BP428189_EST, Six4, Bnip3, Fbxo36, Csn1s2b, AK076687, Pml, Rpe65, AK049027, AK082155, Reep3, Clstn1, Slc75a1,
Ralgps2, Cdt1, AK039058, Duxbl1, Nfib, Arhgap23, Tkt, Igf2bp2, BF016740_EST, Nelfa, Rln1, 6430548M08Rik, AK078781, Srrm4, Dydc2, AK214828, Mtcl1, Atf4, Tmem101, Zfp511, AV340375, AA183224_EST, Scaf11, Lpp, Corin,
Pdk4, Cdh1, Mei4, Zfp521, Gm4013, Josd2, Mvk, AK035053, Bace1, Exoc7, Trp53bp1, 1810014F10RIK, Dusp4, Hoxb8, Fbxo25, Slc10a7, Psme1, Bst1, Sec14l1, Spire1, AK037444, Meig1, Mpped2, Nfatc2ip, Elfn1,
AJ250768, AK088459, Dhcr7, Flt1, Pdyn, Ndufs4, AK028326, AK053279, Slit1, Lamc2, BU936261_EST, Blcap, Map7, Sharpin, Dgcr8, Il6st, Brd2, Arvcf, Afg3l2, Rap1gap, Rara, Atp6v1b2, Lamtor2, Hsd17b3, BC052046,
Cth, Vmn2r-ps105, Ppp2r2d, Skor1, Lrrn2, BE850820_EST, Hmga2, AK035048, Tnfsf13, Myg1, Dus1l, Z83810, Ankrd6, Rex1bd, Nrdc, Pycr2, Lmx1b, AK030268, C80913, Zfpm2, Celsr2, AK086937, Zfp82, Rimklb, Nphp3,
Ccdc198, Ntmt1, Trh, Vars2, Tulp4, Top2a, Prdx5, Caly, BY735552_EST, Akr1b8, Hs2st1, Sap30bp, AK005771, Eif4g1, AK122567, AK005651, S66283, Hspg2, Jarid2, Hdac5, Crtac1, Mybl2, BB865444_EST, Eef1akmt1, Mt1,
Jam2, Pcdhgc3, 4930562A09Rik, Hes1, Ankmy1, Ubxn10, Kpna4, Ranbp17, Lsm2, Shroom3, Mtmr9, Heatr5a, 4930444P10Rik, Dll1, Snai1, Gimap3, BB640622_EST, Ascc1, Cadm1, Adnp, Kat2b, AK018108, Mettl28, Pacrg, Sgsm1,
Rbm14, Arid5b, Slc27a1, Eps15l1, BC053705, Aplp1, Etv5, Rpl36, Adrb3, Bag6, Prkn, Bmpr1b, AK087240, Tmem38b, Carm1, AK034446, Zfp219, BC022150, BG261625_EST, Sema5b, AK041588, BC004728, Mad1l1, Spag9, Slc2a2,
Top1, Xpo7, Rbp7, LTO1, Paxip1, Gtpbp3, Echs1, AK080999, Tnfrsf1b, Slc19a3, Asb14, Abcd4, Kif21a, Irak3, H2az2, Akap12, Hacd2, AA833215_EST, Tomm6, BY740427_EST, Astn2, Susd6, Tonsl, Top1mt, Prrc2a,
Scn3b, Inhbb, Garin5a, Zfhx3, Gcm1, BB531403_EST, AK052020, Fdxr, Ccdc57, Msi2, AK033642, Gp1bb, Asxl1, Chd1, Nes, Gmeb1, Il17d, Prkca, BC022697, BC053994, AK019121, Pja1, Ackr4, Nodal, Ncam1,
Prkg1, Syt9, Hvcn1, Eya2, Onecut1, Dmtn, E2f5, Ext1, Stx4a, Sorcs1, Bst2, Ssr2, Kcnh3, Hsd3b3, Bri3, Egln3, Ebi3, Trappc2b, Sars1, Clock, Pla2g2c, AK015793, Zmat4, C0429845_EST, Pum1,
Cenpv, Rbmxl1, Rest, Enc1, Sgk1, Vash1, Rpap1, CN687776_EST, AK042044, Gypa, Ifitm7, Mknk1, Ctnnal1, Faap24, Arhgap32, Tgif1, Rdh10, Ephx2, Syt13, Ly6g6e, BC027092, Myof, BB863351_EST, Vps28, Trp53,
Irx2, Sirt1, Col18a1, Sema3b, Psmd12, Slc33a2, Nol4l, Slc38a3, Nopchap1, S71494, AK045941, Pcdhga7, 1810013D15Rik, CF104778_EST, Rad50, BAT4, Efnb3, Pik3r1, Dpm1, Psors1c2, Plekha5, Clnk, Ano6, AK015804, Yes1,
BC052078, Gpihbp1, Rhou, Spats2, Atp2b2, Pigl, Rabif, Grhpr, Map4k4, Ephb1, BB862374_EST, Pccb, Klf6, Cripto, Cinp, Pik3c3, Mmp16, Trub2, BC058613, Megf11, Cdyl, Mapk1ip1, BC059932, Gata3os, Akap19,
Kazn, Fyb1, Epn3, Plvap, Lrig1, Mbd1, Tead1, S57425, Cstf2t, Hnrnpr, Srp54a, Ece2, Manba, AK044410, Zfp41, Tbx1, Mtf2, Fbrsl1, Cdkn2aip, Vwa7, Gtf2a1, Dlgap4, Nmnat2, Psme4, Dcp1a,
AK122409, Cyc1, Eya1, 1110059E24Rik, Tnfrsf19, Hoxb5, C1ql2, Wdr27, AK195651, Shisal1, Foxn2, Cnpy1, Dennd2a, En1, Hic2, Adck1, Ryr1, Gpatch1, Ppargc1a, BQ561509_EST, Sfxn5, Lcorl, BC025649, BC058120, Usp7,
Gbx2, Nfix, Plcl2, Tmem26, AK042983, Stk17b, Epc1, AK129204, Dpm2, Ces1g, Sptbn1, Zfyve27, Tgfbr3, Acp6, AJ242721, Tmem126b, Fus, Rimbp3, Msantd3, Limk2, H3f3b, CZ466057, Sumo3, AY178734, Nek3,
Syk, Mast2, Noa1, Lefty1, 1500006O09RIK, Adgre5, Arhgef18, Tnfaip6, Ddit4, U16672, Fbxl17, Osbpl9, AK031499, Bnip2, Tyro3, Ppp6r2, Fgf5, AK081272, Pecr, 2410017I17Rik, TCTE3, Vcan, AK083443, CX569013_EST, Tex15,
Ftl1, Rufy1, Gatad2b, Lhx2, Tob1, Rictor, Cfh, Mup3, AK051312, Add1, Pbx3, Sumf1, Nucleolin, LOC333669, Bcl9, Pyy, Zc3hav1, Uqcrb, Gbf1, Yipf2, Eno1, Oxr1, Thsd1, Sipa1l1, Ipp,
Pla2g2f, AK028896, Rbl1, Ldlr, Otx2, Dok5, Slc7a3, Arhgap8, L3mbtl3, U16671, Zc3h11a, Kif3a, Macrod1, Slc41a2, Itgb7, Mttp, Lrrcc1, AK007247, Pou6f2, Nup93, Timm29, Dtnb, 1600012H06Rik, Zic3, Igf2bp1,
Usp27x, Map2k5, Rabep2, Tefm, Ccdc166, Fkbp8, Sox11, 1700110I01Rik, Tnpo3, Commd3, MGC68323, Oas1e, Jph2, AB187257, Aprt, Suz12, AK006014, Hk2, Arhgef2, Gnat1, AK006304, Zmynd8, Nacc1, BB187163_EST, Frem2,
Hoxb9, Tbl1x, U58494, Tjp2, Ogdh, AK079183, Mbip, Tcf3, BC062953, Pold1, Igfbpl1, Med18, Ms4a10, Fxr2, Msh5, Agap1, Ugt2a3, Camk1d, Gjc1, Samd7, Chmp3, Sst, Cbfa2t2, Csgalnact1, Bloc1s1,
Tsr2, Ttll6, Zfp638, Mpv17l, Rptor, Pitpnc1, CO812708_EST, Ago1, AK208454, Pgr, Ass1, AB093289, Kirrel3, BC048845, Nup205, BC003266, CD351614_EST, Acot9, CO813457_EST, Bcan, Ppp1cc, AK042383, AK044389, Psmc2, Clcn2,
Vps36, Hsd3b7, Tenm4, Dusp12, Kcnk12, Chrd, Mettl18, Card14, Sall2, Gnas, Aff1, Pard3, AK048438, Nop14, U71208, Arhgap15, Hapstr1, AK030056, BB635135_EST, Clstn2, Ncam2, Mettl27, Pipox, Fam131a, AK006294,
Dlgap3, Galk1, Got1l1, Crybb1, Git2, Gpaa1, Kcnk4, Fgd1, Abca7, Celf2, Foxn3, Psmd7, Rbks, AK021247, Plaur, Echdc2, Ckb, Prmt8, Ccdc77, AK044730, Lrfn1, Gpc1, AK035426, Atp6v1c1, B3gnt7,
Ttf1, Zbtb7a, Hexb, Txnrd2, Ooep, Kremen1, Vwc2, Ehmt1, AK015493, Fasn, Rhpn2, AK006503, Tor1b, Spc24, Jag1, Plxna2, M1ap, Fgf17, Tmbim4, AK084355, Dysf, AK089841, AK049993, Cnot10, Fhip1b,
Larp7, Slc27a4, Osm, Tmem191, Cyp2c39, AK029507, Castor1, Grap2, AK021294, CA464466_EST, Gnaq, Dpp6, Myo3b, STX1B1, Cda, Igfbp7, Gip, Pam, 1700013G24Rik, Ltb, Zfp385b, Mapkap1, Tnfrsf8, Pawr, Bmper,
AK017676, Ptprj, Uhrf2, Zbtb43, Rlim, Mtres1, Pycr3, Slx4ip, Abcg8, Wdr11, Pdlim5, Asrgl1, Zfp428, Tsacc, Appl1, Mcl1, Ldlrap1, Myf6, Unc5c, Cldn4, Comt, Gpt, AK008989, Stag1, Hyal3,
Ankrd13a, Mrpl33, Qtman, Vezf1, Mgat3, BC045524, Ocm, Oas3, Ube2l3, Zfp106, AI790205, BC062120, Grb7, Abtb3, Vmn2r-ps11, Polr3b, AK015101, AK019612, Ckap2, Nkain1, Fgf4, Ddah2, Ifrd2, Eomes, Dlgap1,
Ube2g2, Crabp2, Tmem131, Rbsn, AK010586, Serbp1, Rragd, Dennd5b, AK053159, Nfe2l1, Lrfn5, Serp1, Chic2, Rnf114, 2410024N13Rik, Pde4d, Ly6g6d, AF245444, AK016010, Ctu2, BY251886, AA536743, Arrdc1, Rpn2, Riok1,
Trip6, Smarcad1, Acoxl, Dido1, BC049770, Phf12, BF531694_EST, Kansl1l, Lrpprc, Polr1f, Pck2, 1700063H04Rik, Mif, BY752628_EST, Kank2, Ubb, A730055C05RIK, BC034132, Zbtb24, Six1, Csn1s2a, AK049156, Dazap2, Tfcp2l1, Zfp788,
Clhc1, Arhgap26, Rhbdd2, Ndufb3, Icosl, Jak2, Urm1, Lrig3, BC035291, Sbf1, Fkbp2, Skap2, Cit, AK006591, Igfbp3, Pak1, Gnb1l, Bak1, BY721332, Diaph1, Adprm, Arhgap45, 2900052N01Rik, Rpe, BC052827,
Cisd1, Smad7, Foxh1, Plekhm3, Fzd10, Slain2, Pou6f1, St3gal1, AK129431, Immp2l, AK076976, AK012687, Erbb3, Tmem131l, Bad, AY395631, Ell, BU937038_EST, Enah, Tesmin, Lpar6, Scyl3, 2610042L04Rik, Shbg, Fgf15,
AK011565, Gm5105, Ralb, Bmp7, Chst3, Cd68, Bag5, Tle1, Sema6d, Pias4, Lmnb1, 1700001K19Rik, Spmip3, Ostc, Ska1, Uqcc1, Itfg2, Zfp58, AK220381, Sertad2, Nde1, Exosc4, AK129105, BB865591_EST, Frs3,
Ppm1a, BC052040, Cd96, KNS2, UMPK, Pou5f1, Ctnnbip1, Mul1, Tmem185b, Rcor2, Pi4ka, Zfp740, AK086507, Slc1a7, Kat7, Csmd1, Xrcc1, Septin11, Calcoco2, Dnajc13, Mycbpap, Skil, Ebf1, Patz1, Zfp462,
Prkcd, Zfp64, Sema4b, Insc, Dusp28, Iqgap1, Pirt, Epb41l5, Rfng, Adam12, Alox5ap, Tmem132c, MGC102251, Il11ra1, Capzb, H2-T23, AW049604, Dhcr24, AK038582, Ift88, Polr2m, Morc1, Negr1, Eif4ebp1, BC019537,
Unc5cl, Phf10, 4933409K07Rik, Akp3, Bpifb9b, D15ERTD785E, AK018420, Map3k5, BC064813, Cradd, DN174290_EST, AV209748, Btbd9, Eef2, AK077387, Polr1e, Sec11c, Mapk4, Ppa1, Igsf3, Ctnna2, AF144629, AK122545, Phactr4, Stoml1,
Rpl22l1, Kdm3a, Tnfsf12, ADSS, Nkx6-1, Etv1, Wdr5, Rbpms, Map4k3, Sesn2, Lrba, Nmur1, Sytl3, Hs6st1, AK049712, Pcdha11, AK019690, Emc10, BC027127, Cacna1d, Fkbp4, Slc9a9, Srgap2, BE691987_EST, Pgm2,
Smarca4, Rps19bp1, Rnf220, Gabrb2, Mrpl58, Clic1, AK052790, Dcaf11, Syt11, Hint1, Fgf3, Eef1d, Slc45a1, Map4k1, Gabbr1, AK086339, Zc3hav1l, AK047332, Srcin1, Sulf2, Ptch1, Fitm1, Stimate, AK035230, H2az1,
Myb, BY017886_EST, H2-T10, Ube2h, AK129117, Dnah8, U16670, Auh, Mmp11, AW113456_EST, Snx11, BY724384_EST, Atp1b2, AK006227, Lst1, Trim24, Slc37a3, Rtf2, Socs2, 2010204K13Rik, Sox2, Rhot1, Gja1, Pla1a, Tmem17,
AK021218, Tcf19, AK085625, Zfyve21, Rab29, Tnr, Tcp11, Mfap5, Scarb1, Mrpl39, AK080263, AF206028, Nudt22, Lats2, Cachd1, Rbms3, Utp6, St6galnac3, Cib1, ODZ2, Qki, Alpl, AK038838, Mark3, Hgh1,
Trim7, Lrrc2, 5730522E02Rik, Acnat2, Mkrn1, Suv39h2, Mtln, Hsd3b5, Tnfsf11, Ncoa1, Klf13, Nsd2, Enox1, Derl3, Eeig1, Cdh5, Sat2, AW552001, Selenot, Terf2ip, Pald1, Dock6, Vti1a, BC008220, Stpg1,
Adam2, Lif, Lifr, Cdx2, Kctd2, Pdcl2, Eif4ebp2, Nkx2-1, BY216334_EST, Fgfr1, Zfp202, Lat, Bmi1, Tbc1d8, Elovl6, Ppp6r3, Anapc16, Gstt2, Dapk3, Hoxb4, Armh3, BC055874, Hspb8, Acp1, Ppp1r16a, AK051287,
CA560714, Slit3, Mustn1, Tspan11, Rhbg, Gsr, Rnf31, AK049899, Wdr20, Msh2, Slc12a9, Mycn, Atp8a2, Slc61a1, Sez6, Prkcb, Tat, Rgs17, Abca4, Crlf1, AK084574, AK049252, Tmt1b, AK052120, Dhrs7,
Pappa, Slc22a12, Aspdh, Rb1, Plscr1, Prodh2, Hpd, Cavin2, Tfrc, Nphs1, Sdf2, BC028471, Dmc1, AK019275, Zfp839, AK006906, Dcbld1, Tmco1, Kdm5b, Nudcd3, Smoc2, Dab1, Smpd2, Ahr, Dnajc4,
Sox2ot, St6galnac4, AK050197, AK078446, Tle4, Slc35b4, Upp2, Strbp, Cntfr, Cnot2, AK129448, CN537856_EST, Tbx3, Pnpt1, Mitf, Ctsf, Sulf1, Gal, Adgrb1, AK052280, AK052418, Sall1, Rtp2, AW106080_EST, Supt6,
BY122638_EST, Fggy, Polr2a, Avpi1, Hyal1, Sox15, Ppip5k1, Foxd1, BC054080, Or5a1, Pdgfc, Cdh3, BC068151, Tiparp, Gata3, Grin2a, Asb4, Ror2, Angel1, Ogt, Gbp2, L3mbtl4, Spns1, Kxd1, Dnai1,
S74315, Psme2, Ptges, AI841794, Padi2, Ager, AF303453, Tox, AK020454, Gfus, BC042726, Rbm17, Loxl1, Nek4, Phc1, Rarg, Apod, Nrxn2, Glis3, CV555842, Kdm4c, Kif3b, AB099695, Vav2, Slc23a2,
Arhgef10l, Tcte2, Tbca, AK052895, AK015122, Pa2g4, BB638949_EST, Capn10, Esrrb, Ppp2r5c, Atoh8, Tcf7, Gmfg, Hsp90aa1, Cdh7, Tdh, Sdsl, AK038453, Spen, En2, Nxnl1, Eif4e2, Mnat1, Hoxb6, Epb41l4b, BC031853,
Slc22a23, Zfp14, Slc16a9, Rpl14, Slc35f5, Hcst, Ppfibp2, Ubqln4, Vrk1, Mark2, Fam219a, Fbxo15, BC066109, BC060995, Adamtsl4, Ikzf3, Brms1l, Il13, Dkk1, Tfeb, Myo18a, Ipmk, Ermard, Bub1, AK036145,
Rab2b, Ube4b, St7, Fzd5, Senp2, Egfl6, Nhlh2, Lsamp, Por, Slc35f4, Taf12, Fam98a, Shh, Rab19, Myf5, Prcc, Pphln1, Dbndd1, Sap18, Rpia, AK089717, Hdgf, Fam177a, Ccnh, Hnf4g,
RFX4_OR_AK034131, Gsx2, Gdpd4, Sdk1, Lars1, Adcy5, AK034712, Gbp2b, Cdc6, T
